Ankle spacing width 3143 raw
Homo sapiens, Enrichr library UK Biobank GWAS v1

Set type: genes mapped to variants associated with a trait
Resource: https://www.ukbiobank.ac.uk/tag/gwas/

Genes (429):
A2ML1, ABCA1, ABCB7, ABCC8, ACTRT2, ADAMTS14, ADAMTS2, ADAMTS6, ADAMTS9, ADCY4, ADCY9, ADH1B, ADM, AFF3, AGBL4, AMPD3, ANAPC1, ANAPC10, ANAPC5, ANHX, ANKFN1, ANP32B, AOPEP, AP3B1, APOLD1,
ARHGAP24, ARHGEF40, ARID5B, ARL3, ARNT, ASTN2, ATAD5, ATP6V0A1, BBX, BCL11A, BCL2, BCL2L2, BDNF, BICD2, BLID, BLK, BLTP3A, BMP4, BMP5, BMP6, BPTF, BRWD3, BTN3A2, BTNL2, C10orf126,
C11orf24, C2orf69, CABLES1, CADM2, CARINH, CARMIL1, CBX1, CCL28, CCND2, CCND3, CDK6, CDKN1A, CDKN1B, CDKN2C, CELF1, CENPW, CEP120, CEP192, CFAP418, CHCHD7, CITED2, CKB, CLXN, CLYBL, CMC2,
CMIP, CNGB3, COL11A1, COL21A1, COL4A2, COMMD4, COPZ1, CPD, CPEB2, CPEB4, CPNE4, CREB5, CRYZ, CSHL1, CUTC, CWH43, CXXC5, CYLD, CYP2D6, CYSLTR1, CYTH1, DAAM1, DAP3, DCST2, DCUN1D4,
DDHD1, DELEC1, DENND1A, DGLUCY, DICER1, DIPK2B, DIRC3, DLEU7, DLG5, DMRTA2, DNAJB4, DRAM1, DST, DTL, DUSP1, DUSP10, E2F1, E2F7, EBF1, EDNRB, EIF3CL, ELL, EPB41L1, EPB41L2, EPPK1,
EPS15, ERBB3, ESR1, ETS1, EYA1, EYA2, EYA4, FAF1, FBF1, FBXL19, FBXL7, FBXO8, FES, FFAR4, FGF16, FGF9, FNDC3B, FNIP1, FOSL1, FOXF1, FOXF2, FOXK2, FOXO3, FRYL, FST,
FTO, FUBP1, GAK, GCNT4, GDF15, GDF5, GFRAL, GGACT, GGNBP1, GHR, GINS1, GMDS, GML, GNA12, GNAQ, GNPTAB, GSK3B, GTF2I, H2BC13, H2BC6, H4C8, HAO1, HCRTR2, HECW2, HHAT,
HHIP, HIBADH, HINT1, HIVEP2, HLA-C, HLA-DMB, HLA-DQA2, HLA-DQB1, HMGA1, HMGA2, HMGB1, HOXA11, HOXB8, HOXD11, HSD17B12, HSPA1B, HTR1E, HTRA1, HUWE1, ID4, IGF1R, IKBKB, IL17RC, IPO7, IPO9,
ISLR, ITGA1, ITIH3, ITM2A, ITPR2, JADE2, JARID2, JAZF1, KCNH2, KCNJ16, KCNK2, KCNU1, KCTD13, KDM4B, KHDC4, KIFAP3, KLF14, L3MBTL3, LCOR, LCORL, LINC01550, LINC01556, LINC02914, LIPH, LLGL1,
LRP5, LRRC56, LTBP1, MAGEE1, MAGEE2, MAP2K5, MAP2K7, MAPK3, MARK3, MAS1, MAT2A, MC4R, MECOM, MED13L, MEIS1, MEOX2, MET, MLIP, MPDZ, MPPED2, MRGPRF, MRPL23, MSRA, MSRB3, MTCH2,
MTMR3, MTOR, NAMPTP1, NCOR2, NDUFA6, NFE2L3, NFIX, NHSL3, NOS3, NPIPB6, NT5E, NUDT3, NUDT6, NUP205, NYAP2, OR2B3, OR2H2, OTULIN, OXCT1, P2RX7, P2RY10, PA2G4, PABPC1, PAH, PALM2AKAP2,
PAPPA2, PARP8, PBDC1, PBRM1, PCSK1, PDE3A, PDIA4, PDZRN4, PEPD, PEX2, PHC2, PHTF2, PIAS1, PIK3R1, PIP4K2B, PITX1, PKD1, PKD2L1, PKDCC, PLAG1, PLEC, POC5, POM121C, POU3F4, POU5F1B,
PPARD, PPARG, PPIL6, PRKAR2B, PRMT6, PRPF3, PRSS1, PSMD7, PTBP2, PTCH1, PTEN, PTGFR, PTHLH, PTP4A2, PTPN13, PTPN14, PXMP4, QKI, RANGAP1, RBMS1, RDH14, RGMB, RNF169, RNFT1, RORA,
RPP21, RTL9, SALL1, SBF2, SCAP, SCMH1, SEC16B, SERPINA1, SETBP1, SH2B1, SH2D7, SH3BGRL, SH3GL1, SIN3A, SIRAL2, SKAP2, SLC12A2, SLC16A2, SLC22A5, SLC25A37, SLC35D2, SLC38A2, SLC44A4, SLC8A1, SLF2,
SMAD6, SMAD7, SMCHD1, SMG6, SMOC1, SND1, SNX10, SNX32, SOAT2, SOX11, SPC24, SPIN1, SPRY1, SSTR5, ST7L, STAU2, STK3, STRA13, SYT14, TBX15, TBX18, TBX22, TBX5, TCF20, TCF4,
TENT5D, TET1, TET2, TEX10, TFAP2B, THRB, TIPE3, TMEM160, TMEM18, TNFSF12, TNRC6B, TOP3B, TP53, TPRXL, TRAF1, TRIM13, TRIM39, TRIM71, TRIP12, TRPS1, TSHZ2, TYW3, UBE3D, UQCC2, USH2A,
UVSSA, VEGFA, VGLL4, VMP1, VPS13B, WDR5, WNK1, YAP1, ZBTB38, ZBTB7C, ZCCHC8, ZDHHC15, ZEB2, ZFAT, ZFP64, ZHX2, ZIC3, ZNF143, ZNF169, ZNF322, ZNF423, ZNF469, ZNF608, ZNF646, ZNF654,
ZNF800, ZNF827, ZSCAN9, ZSWIM4
